Phenotype: Limited shoulder movement
Species: Homo sapiens
Database: Human Phenotype Ontology gene annotations
Description: A limitation of the range of movement of the shoulder joint.
Identifier: HP:0006467
Parent terms: is a Limitation of joint mobility; is a Abnormal shoulder physiology

Genes with this phenotype in their diseases (13):
- COMP (cartilage oligomeric matrix protein): pseudoachondroplasia (OMIM:177170, 2/6)
- ECEL1 (endothelin converting enzyme like 1): distal arthrogryposis type 5D (OMIM:615065, 2/8)
- FBN1 (fibrillin 1): stiff skin syndrome (OMIM:184900, 7/8)
- GNE (glucosamine (UDP-N-acetyl)-2-epimerase/N-acetylmannosamine kinase): GNE myopathy (ORPHA:602, frequent)
- GNPTAB (N-acetylglucosamine-1-phosphate transferase subunits alpha and beta): Mucolipidosis type II (ORPHA:576, occasional)
- HGD (homogentisate 1,2-dioxygenase): alkaptonuria (OMIM:203500, 2/58)
- LMNA (lamin A/C): Hutchinson-Gilford progeria syndrome (ORPHA:740, occasional)
- PKDCC (protein kinase domain containing, cytoplasmic): rhizomelic limb shortening with dysmorphic features (OMIM:618821, 1/2)
- RECQL4 (RecQ like helicase 4): Baller-Gerold syndrome (OMIM:218600)
- SGCA (sarcoglycan alpha): Alpha-sarcoglycan-related limb-girdle muscular dystrophy R3 (ORPHA:62, frequent)
- TRAPPC2 (trafficking protein particle complex subunit 2): Spondyloepiphyseal dysplasia tarda (ORPHA:93284, occasional)
- ZC4H2 (zinc finger C4H2-type containing): Wieacker-Wolff syndrome, female-restricted (OMIM:301041)
- ZMPSTE24 (zinc metallopeptidase STE24): Hutchinson-Gilford progeria syndrome (ORPHA:740, occasional)
